4-hydroxybutyrate receptor activity (GO:0062124)
Mus musculus, miEAA, GO Annotations indirect mature

microRNAs (3):
mmu-miR-3076-3p mmu-miR-338-3p mmu-miR-5113
